# cold-induced sweating syndrome 1

Organism: Rattus norvegicus
Source: Rat Genome Database disease ontology annotations
Evidence codes: ISO sequence orthology

A cold-induced sweating syndrome that has material basis in homozygous or compound heterozygous mutation in the CRLF1 gene on chromosome 19p13 and is characterized in the neonatal period by orofacial weakness with impaired sucking and swallowing resulting in poor feeding necessitating medical intervention.

Genes annotated directly (1):
- Crlf1 (cytokine receptor-like factor 1): ISO from OMIM; ISO from ClinVar PMID:12509788

Identifier: DOID:0080329
Synonyms: CISS1; Crisponi/cold-induced sweating syndrome 1
Parent terms: is a cold-induced sweating syndrome
